Gene set: glucocorticoid metabolic process
Species: Homo sapiens
Database: Harmonizome dataset GO Biological Process Annotations 2025
Description: The chemical reactions and pathways involving glucocorticoids, hormonal C21 corticosteroids synthesized from cholesterol. Glucocorticoids act primarily on carbohydrate and protein metabolism, and have anti-inflammatory effects. (Gene Ontology, GO_0008211)
Link: http://amigo.geneontology.org/amigo/term/GO:0008211
Set type: biological process
Association: gene-biological process associations from curated gene annotations
Measurement: association by literature curation

Genes (9):
- CBR1 (carbonyl reductase 1)
- CYP11A1 (cytochrome P450 family 11 subfamily A member 1)
- CYP11B1 (cytochrome P450 family 11 subfamily B member 1)
- CYP11B2 (cytochrome P450 family 11 subfamily B member 2)
- CYP17A1 (cytochrome P450 family 17 subfamily A member 1)
- CYP21A2 (cytochrome P450 family 21 subfamily A member 2)
- HSD11B2 (hydroxysteroid 11-beta dehydrogenase 2)
- SERPINA6 (serpin family A member 6)
- YWHAH (tyrosine 3-monooxygenase/tryptophan 5-monooxygenase activation protein eta)
